positive regulation of the force of heart contraction by norepinephrine (GO:0003061)
Mus musculus, miEAA, GO Annotations indirect mature

microRNAs (3):
- mmu-miR-511-5p
- mmu-miR-129-5p
- mmu-miR-133a-3p
